Disease: progressive familial intrahepatic cholestasis
Species: Xenopus laevis
Database: Alliance of Genome Resources disease annotations
Description: An intrahepatic cholestasis characterized by early onset of chronic unremitting cholestasis of hepatocellular origin that progresses to hepatic fibrosis, cirrhosis, and end-stage liver disease before adulthood.
Identifier: DOID:0070221
Synonyms: PFIC
Parent terms: is a intrahepatic cholestasis; is a genetic disease
Child terms with annotated genes: progressive familial intrahepatic cholestasis 2 (1); progressive familial intrahepatic cholestasis 4 (2); progressive familial intrahepatic cholestasis 5 (2); progressive familial intrahepatic cholestasis 1 (2)
Evidence codes: IEA electronic annotation

Associated genes (9):
- myo5b.L (myosin VB L homeolog): implicated via orthology, IEA based on MYO5B (Hsa)
- myo5b.S (myosin VB S homeolog): implicated via orthology, IEA based on MYO5B (Hsa)
- pskh1.S (protein serine kinase H1 S homeolog): implicated via orthology, IEA based on PSKH1 (Hsa)
- slc51a.L (solute carrier family 51 member A L homeolog): implicated via orthology, IEA based on SLC51A (Hsa)
- slc51a.S (solute carrier family 51 member A S homeolog): implicated via orthology, IEA based on SLC51A (Hsa)
- usp53.L (ubiquitin specific peptidase 53 L homeolog): implicated via orthology, IEA based on USP53 (Hsa)
- usp53.S (ubiquitin specific peptidase 53 S homeolog): implicated via orthology, IEA based on USP53 (Hsa)
- vps33b.L (vacuolar protein sorting 33 homolog B L homeolog): implicated via orthology, IEA based on VPS33B (Hsa)
- zfyve19.L (zinc finger FYVE domain containing 19 L homeolog): implicated via orthology, IEA based on ZFYVE19 (Hsa)

Further genes annotated to more specific terms (7):
abcb11.2.S atp8b1.L atp8b1.S nr1h4.L nr1h4.S tjp2.L tjp2.S
